mmu-miR-3064-3p
Mus musculus, Enrichr library miRTarBase 2017

Set type: experimentally supported targets of a microRNA
Resource: http://mirtarbase.mbc.nctu.edu.tw/

Genes (16):
Ciao2a Ubn2 Snrpb2 Rs1 Ebna1bp2 Pms2 Ralgapa2 Sfn Ulk1 Otol1 Agtrap Ppara Plekhf2 Edem3 Sh2d4a Gaa
